Gene set: Eukaryotic Translation Termination
Organism: Homo sapiens
Source: Harmonizome dataset Reactome Pathways 2024
Set type: pathway
Association: protein-pathway associations from curated pathways
Measurement: association by literature curation
Link: https://reactome.org/PathwayBrowser/#/R-HSA-72764

Genes (94):
- UBA52 (ubiquitin A-52 residue ribosomal protein fusion product 1)
- RPL36AL (ribosomal protein L36a like)
- RPL4 (ribosomal protein L4)
- HEMK2 (HemK methyltransferase 2, ETF1 glutamine and histone H4 lysine)
- RPL36A (ribosomal protein L36a)
- RPS5 (ribosomal protein S5)
- RPL3 (ribosomal protein L3)
- RPS3 (ribosomal protein S3)
- RPL15 (ribosomal protein L15)
- RPL28 (ribosomal protein L28)
- RPS4Y1 (ribosomal protein S4 Y-linked 1)
- RPLP1 (ribosomal protein lateral stalk subunit P1)
- RPL12 (ribosomal protein L12)
- RPL14 (ribosomal protein L14)
- RPL37A (ribosomal protein L37a)
- RPS18 (ribosomal protein S18)
- RPL39 (ribosomal protein L39)
- RPL37 (ribosomal protein L37)
- RPL7 (ribosomal protein L7)
- RPLP0 (ribosomal protein lateral stalk subunit P0)
- RPL34 (ribosomal protein L34)
- RPSA (ribosomal protein SA)
- RPS27A (ribosomal protein S27a)
- RPL27A (ribosomal protein L27a)
- RPL39L (ribosomal protein L39 like)
- RPS28 (ribosomal protein S28)
- FAU (FAU ubiquitin like and ribosomal protein S30 fusion)
- RPS27L (ribosomal protein S27 like)
- RPS16 (ribosomal protein S16)
- RPLP2 (ribosomal protein lateral stalk subunit P2)
- GSPT1 (G1 to S phase transition 1)
- RPL18 (ribosomal protein L18)
- RPL30 (ribosomal protein L30)
- RPS25 (ribosomal protein S25)
- RPL22 (ribosomal protein L22)
- RPS23 (ribosomal protein S23)
- RPL11 (ribosomal protein L11)
- RPS14 (ribosomal protein S14)
- RPL5 (ribosomal protein L5)
- RPL23A (ribosomal protein L23a)
- RPS19 (ribosomal protein S19)
- RPS20 (ribosomal protein S20)
- RPS26 (ribosomal protein S26)
- RPS8 (ribosomal protein S8)
- RPL13A (ribosomal protein L13a)
- GSPT2 (G1 to S phase transition 2)
- RPS17 (ribosomal protein S17)
- RPL27 (ribosomal protein L27)
- RPS9 (ribosomal protein S9)
- RPS6 (ribosomal protein S6)
- RPL22L1 (ribosomal protein L22 like 1)
- RPL38 (ribosomal protein L38)
- RPS15 (ribosomal protein S15)
- RPL21 (ribosomal protein L21)
- RPS29 (ribosomal protein S29)
- RPL41 (ribosomal protein L41)
- RPL19 (ribosomal protein L19)
- RPS3A (ribosomal protein S3A)
- RPS24 (ribosomal protein S24)
- RPS10 (ribosomal protein S10)
- APEH (acylaminoacyl-peptide hydrolase)
- RPS27 (ribosomal protein S27)
- RPL36 (ribosomal protein L36)
- RPS4Y2 (ribosomal protein S4 Y-linked 2)
- TRMT112 (tRNA methyltransferase activator subunit 11-2)
- ETF1 (eukaryotic translation termination factor 1)
- RPS13 (ribosomal protein S13)
- RPL18A (ribosomal protein L18a)
- RPL10A (ribosomal protein L10a)
- RPL9 (ribosomal protein L9)
- RPS12 (ribosomal protein S12)
- RPL6 (ribosomal protein L6)
- RPS11 (ribosomal protein S11)
- RPL23 (ribosomal protein L23)
- RPL10 (ribosomal protein L10)
- RPL26L1 (ribosomal protein L26 like 1)
- RPL29 (ribosomal protein L29)
- RPL3L (ribosomal protein L3 like)
- RPL31 (ribosomal protein L31)
- RPL35A (ribosomal protein L35a)
- RPS21 (ribosomal protein S21)
- RPS7 (ribosomal protein S7)
- RPS2 (ribosomal protein S2)
- RPL32 (ribosomal protein L32)
- RPL35 (ribosomal protein L35)
- RPS15A (ribosomal protein S15a)
- RPL10L (ribosomal protein L10 like)
- RPS4X (ribosomal protein S4 X-linked)
- RPL13 (ribosomal protein L13)
- RPL8 (ribosomal protein L8)
- RPL26 (ribosomal protein L26)
- RPL7A (ribosomal protein L7a)
- RPL17 (ribosomal protein L17)
- RPL24 (ribosomal protein L24)
